cell adhesion involved in single-species biofilm formation
Saccharomyces cerevisiae S288C, Gene Ontology annotations

The attachment of a cell to a solid substrate, via cell adhesion molecules, during the formation of a biofilm composed of microorganisms of the same species.

Identifier: GO:0043709
Parent terms: is a cell adhesion involved in biofilm formation; part of single-species submerged biofilm formation
Aspect: biological process
Evidence codes: IEA electronic annotation; IGI genetic interaction; IMP mutant phenotype

Genes annotated directly (4):
- FLO11 (Flo11p): involved in, IMP PMID:11157168
- NRG1 (transcriptional regulator NRG1): involved in, IGI with NRG2 PMID:12024013; IEA
- NRG2 (Nrg2p): involved in, IGI with NRG1 PMID:12024013; IEA
- SDS3 (Sds3p): involved in, IMP PMID:18202364
